Phenotype: abnormal kidney vasculature morphology
Species: Mus musculus
Database: Mouse Genome Informatics, Mammalian Phenotype annotations of single-gene genotypes
Description: any structural anomaly of the network of tubes that carries blood through the organ of excretion
Identifier: MP:0000530
Synonyms: abnormal kidney blood vessel morphology; abnormal renal vasculature morphology
Parent terms: is a abnormal blood vessel morphology; is a abnormal kidney morphology
Child terms with annotated genes: kidney vascular congestion (7); kidney microaneurysm (5); abnormal kidney arterial blood vessel morphology (17); abnormal kidney capillary morphology (47); abnormal kidney venous blood vessel morphology (2)

Genes whose perturbation gives this phenotype (18):
- Abcc6 (ATP-binding cassette, sub-family C member 6): Abcc6<tm1Aabb>/Abcc6<tm1Aabb> PMID:15888484
- Ace (angiotensin I converting enzyme): Ace<tm1Unc>/Ace<tm1Unc> PMID:7753170; Ace<tm2Unc>/Ace<tm2Unc> PMID:9482924; Ace<tm1Mcf>/Ace<tm1Mcf> PMID:8598926; 1 more
- Agt (angiotensinogen): Agt<tm1Afu>/Agt<tm1Afu> PMID:8941219; Agt<tm1Unc>/Agt<tm1Unc> PMID:7708716
- Agtr1a (angiotensin II receptor, type 1a): Agtr1a<tm1Ecl>/Agtr1a<tm1Ecl> PMID:17607364
- Ahr (aryl-hydrocarbon receptor): Ahr<tm1Bra>/Ahr<tm1Bra> PMID:10973493
- Bcl2 (B cell leukemia/lymphoma 2): Bcl2<tm1Dlo>/Bcl2<tm1Dlo> PMID:9794553
- Br (brachyrrhine): Br/Br PMID:11511678
- Cfh (complement component factor h): Cfh<tm1.1Song>/Cfh<tm1.1Song> PMID:28057640
- Clcnkb (chloride channel, voltage-sensitive Kb): Clcnkb<em1Haca>/Clcnkb<em1Haca> PMID:27421685
- Foxc1 (forkhead box C1): Foxc1<ch>/Foxc1<+> PMID:5500588
- Mgp (matrix Gla protein): Mgp<tm1Kry>/Mgp<tm1Kry> PMID:21765215
- Pdgfrb (platelet derived growth factor receptor, beta polypeptide): Pdgfrb<tm8Sor>/Pdgfrb<tm8Sor> PMID:14624252; Pdgfrb<tm9Sor>/Pdgfrb<tm9Sor> PMID:14624252
- Pja2 (praja ring finger ubiquitin ligase 2): Pja2<tm1.2Afel>/Pja2<tm1.2Afel> PMID:38379085
- Plekhg5 (pleckstrin homology and RhoGEF domain containing G5): Plekhg5<tm1.1Jbar>/Plekhg5<tm1.1Jbar> PMID:18757825
- Rgs2 (regulator of G-protein signaling 2): Rgs2<tm1Pngr>/Rgs2<tm1Pngr> PMID:12588882; Rgs2<tm1Pngr>/Rgs2<+> PMID:12588882
- Tcf21 (transcription factor 21): Tcf21<tm1Jrt>/Tcf21<tm1Jrt> PMID:10572052
- Vegfa (vascular endothelial growth factor A): Vegfa<tm1Pec>/Vegfa<tm1Pec> PMID:10229225
- Wt1 (WT1 transcription factor): Wt1<tm2Hst>/Wt1<+> PMID:10077614

Further genes annotated to more specific terms (54):
Ccn3 Plvap Ins2 Tfap2b Stox1 Gdnf Foxc2 Itga3 Bmp5 Col4a3 Myo1e Crim1 Lcat Lefty1 Fas Slc14a2 Pecam1 Notch2 Col4a5 Ptgis Mpv17 Lamc1 Ren1 Fam20a Asb4
Cxcr4 Bdkrb2 Apela Lama5 Pkhd1 Nfe2l2 Mir204 Traf3ip2 Clic5 Mocos Bcam Slc2a10 Mark2 Fras1 Nos3 Enpp1 urehr1 Arhgdia Rrm2b Lmx1b Clu Actn4 Fbln1 Nphs2 Magi2
Pdgfb Apoe Cd151 Col4a1
